Mesenchymal Stromal Cell Undefined Human
Homo sapiens, Enrichr library CellMarker 2024

Set type: marker genes of a cell type
Resource: http://bio-bigdata.hrbmu.edu.cn/CellMarker/

Genes (37):
ALCAM, ANPEP, CD276, CD34, CD44, CD55, CD58, CD59, CD63, CD9, CD99, CDH1, CSPG4, ERBB2, FZD9, ICAM1, IL4R, ITGA1, ITGA5, ITGA6, ITGAV, ITGB1, ITGB2, ITGB3, ITGB4,
MCAM, MME, NCAM1, NELL1, NGFR, NT5E, PTPRC, SLC3A2, TFRC, THY1, TNFRSF1A, VCAM1
